Organism: Homo sapiens
Source: ChEA3 tissue library, heart
Content: genes co-expressed with the factor in samples of this tissue

Co-expressed genes (300):
CARF, OR51E2, TTL, HCAR1, ZNF626, PDZD9, ACTR3C, CEACAM22P, STMND1, RP11-570L14.1, AC004813.1, NPM1P24, CTB-23I7.3, MAGEA11, MSNP1, PTH2R, ZNF157, WTAPP1, ATP6V0CP1, WBP2NL, STK32A, LA16C-431H6.6, PHOX2B, ARL5C, RP11-339A11.1,
USP17L6P, RP4-675G8.3, PSG11, ZNF679, RP11-546B8.3, ARHGAP42P5, OR10J8P, RP11-618I10.4, RP11-561N12.6, NDST4, RP13-644M16.4, ATAD3C, FUT6, SPDYE3, PRAM1, PSPN, FAM131A, SIRPB1, GPR63, CDC20B, RP11-80H5.5, TNFAIP8, SDSL, RP11-10G12.2, MARVELD3,
ZNF8, RUNDC3A, ALKBH2, ZSCAN2, RP11-551L14.4, BRME1, HENMT1, SFTPB, UNKL, PSMG4, RPE, OGFR, MYO5C, LRRC69, C10orf67, ZNHIT3, RP11-480I12.9, RP11-849H4.2, FRS3, PALB2, IFT56, MISO1, AHI1, NARF, ACOX1,
ZNF468, SLC1A6, ZNF767P, ZBTB7B, ELMOD3, NPHS2, NGLY1, LILRA2, SLC39A4, SLC25A23, FBXL20, GPR65, MLKL, ZNF200, SEH1L, PSMA6, TMEM52B, BMERB1, DEMA1, ANKRD42, NANS, ETNK2, IRAK1BP1, SCLY, GCC2,
AFG2A, CAMK1, DDX23, CCDC66, SLC4A1, CDAN1, ATPAF2, GATAD1, CERS5, RNASET2, XPNPEP3, PIK3CD, NOL11, SNX11, COX11, RIMKLA, AP4S1, MTG2, RPAIN, ZCCHC8, ZNF264, IFT22, TRIM73, GIMAP1, MOSPD2,
KAT14, ZNF555, UNC80, MTND1P10, FHIP1A, RSBN1L, RP11-10O17.1, CHMP1B, GNAI3, PEX26, WDR73, PARP8, OSBPL10, MRTO4, TVP23C, AC069368.3, SEMA6B, TROAP, TSLIG1, LRCH3, ARHGAP22, ZNF813, ZNF808, RAB32, DTX4,
ZNF471, LSM7, SNCA, HUS1, COQ5, PPP1R26P4, GAREM1, TMEM41B, FKBP11, CSF3R, DPPA4, CCNB3P1, ADPGK, MKNK1, C19orf12, IPO11, ARHGAP28, NLK, PCNX4, MTAP, TLNRD1, EHBP1L1, CCDC12, NKAP, UBE2J2,
VPS35L, SPRYD4, POMT2, FIBP, TESC, PM20D2, ZNF506, ITGB2, LPAL2, IER5, PSEN1, MVD, RBM8A, GNE, ARHGEF6, H2BC26, KIAA0930, NFE2L2, ZBED5, PI4KB, RBM5, KIFC3, FLYWCH1, RPS6KB2, STARD10,
DHX36, HLA-F, FHIP2B, UBE2Q1, EIF2B3, TMEM147, MX1, TEN1, RANBP9, IRAG1, AVL9, PDS5A, NUP107, ELOC, LGALS8, IFT80, PRMT2IP, CDC5L, NSMF, PPM1B, SHPRH, RBBP6, FER, COTL1, ORAI2,
EPB41L5, TMEM123, ATOSB, ME2, HCFC1, ABCE1, PRKCB, MLLT6, WDR90, ZNF121, ELK4, EFR3A, STIP1, NCOA1, RACK1, TANGO2, CBL, GRWD1, VAPB, TP53INP1, TMEM59, TMEM170A, VGLL4, TRIM33, AK2,
SPN, NXN, NEDD4, DCAF11, HBB, ANKLE2, ASPA, RPL21, MEGF9, RASGRP3, ZNFX1, PLCD3, SMIM7, TMEM209, BLOC1S6, RALGAPA1, INTU, PYGL, ATP6V1A, VPS13B, POLR2A, VPS26C, SPOP, APLP1, RBM20,
DNTTIP2, MICOS13, FZR1, COX17, GTF2IRD2, ANK3, APOBR, TUBGCP6, ATXN3, CYB561A3, EVI5, TSG101, SLC28A2, TXN2, GPR107, SIRT5, ADGRD1, PANK2, FOXO3, GPATCH1, EMP2, ZNF766, CCNB1IP1, TMEM182, TOR1AIP1

Transcription factor: POU2AF1 (POU class 2 homeobox associating factor 1)
